# Methylhistidine Metabolism

Organism: Rattus norvegicus
Source: PathWhiz, Enrichment Map gene sets
Note: members projected from human orthologs

Genes (1):
- Actb (actin, beta)

Identifier: PW000692
